12586635-Figure1cb
Homo sapiens, Harmonizome dataset GeneSigDB Published Gene Signatures

Study: PMID:12586635
Link: http://genesigdb.org/genesigdb/signaturedetail.jsp?signatureId=12586635-Figure1cb
Set type: PubMedID
Association: gene-PubMedID associations by PubMedID of publication reporting gene signature
Measurement: association by data aggregation

Genes (24):
BCAP31, CBLB, CIB1, CORO1A, COX5B, CTBP1, CTDSP2, DCTN1, ECH1, EHMT2, FRG1, GIT2, HHEX, HMGB2, NAB2, PRKCB, RAB2A, RFC1, SECISBP2L, SLC2A3, SP140, TFF2, TMED10, TUBA4A
